GO term: cytoplasmic side of mitochondrial outer membrane
Species: Rattus norvegicus
Database: Gene Ontology annotations
Description: The leaflet of the mitochondrial outer membrane that faces the cytoplasm, including any protein embedded in, attached to, or peripherally associated with it.
Identifier: GO:0032473
Synonyms: cytosolic side of mitochondrial outer membrane; external leaflet of mitochondrial outer membrane; external side of mitochondrial outer membrane
Parent terms: is a cytoplasmic side of membrane; part of mitochondrial outer membrane
Aspect: cellular component
Evidence codes: IBA biological aspect of ancestor; IDA direct assay; IEA electronic annotation; ISO sequence orthology

Genes annotated directly (7):
- Qtrt2 (queuine tRNA-ribosyltransferase accessory subunit 2): located in, IEA; ISO
- Hk2 (hexokinase 2): is active in, IBA; ISO
- Cisd1 (CDGSH iron sulfur domain 1): located in, IDA PMID:17376863
- Lrrk2 (leucine-rich repeat kinase 2): located in, IEA; ISO
- Qtrt1 (queuine tRNA-ribosyltransferase catalytic subunit 1): located in, ISO
- Becn1 (beclin 1): located in, IEA; ISO
- Grk2 (G protein-coupled receptor kinase 2): located in, ISO

Genes annotated directly: is active in, IBA (4):
- Gck (glucokinase)
- Hk1 (hexokinase 1)
- Hk3 (hexokinase 3)
- Hkdc1 (hexokinase domain containing 1)
